# congenital generalized lipodystrophy

Organism: Mus musculus
Source: Alliance of Genome Resources disease annotations
Evidence codes: IEA electronic annotation

A lipodystrophy that is characterized by extreme scarcity of subcutaneous fat, muscular hypertrophy, fatty liver, hypertriglyceremia and metabolic complications including insulin resistance.

Associated genes (2):
- Bscl2 (BSCL2 lipid droplet biogenesis associated, seipin): implicated via orthology, IEA based on Seipin (Dme)
- Pcyt1a (phosphate cytidylyltransferase 1, choline, alpha isoform): implicated via orthology, IEA based on PCYT1A (Hsa)

Further genes annotated to more specific terms (5):
Agpat2, Cav1, Cavin1, Pparg, Srebf1

Identifier: DOID:0050585
Synonyms: Berardinelli Seip congenital lipodystrophy; Berardinelli Seip syndrome; Berardinelli syndrome; Brunzell syndrome; Brunzell syndrome (with bone cysts); congenital generalized lipodystrophies
Parent terms: is a autosomal recessive disease; is a physical disorder; is a complete generalized lipodystrophy
Child terms with annotated genes: congenital generalized lipodystrophy type 1 (1); congenital generalized lipodystrophy type 2 (3); congenital generalized lipodystrophy type 3 (1); congenital generalized lipodystrophy type 4 (1)
